Organism: Homo sapiens
Source: miEAA, miRPathDB GO Biological process mature

microRNAs (1):
- hsa-miR-494-3p

microRNA set: transepithelial transport
